# regulation of cytoskeleton organization (GO:0051493)

Organism: Caenorhabditis elegans
Source: WormEnrichr library GO Biological Process GeneRIF Predicted zscore
Set type: genes predicted for the term from their co-expression with genes already linked to it

Genes (200):
tln-1, rga-9, spat-3, dys-1, ima-3, set-26, swsn-1, rab-11.1, spk-1, R03H10.2, syd-2, unc-73, dpy-21, alg-1, csk-1, dlg-1, tsct-2, zag-1, F46H5.4, rho-1, mig-6, R04E5.8, epi-1, ssl-1, ccr-4,
F10G8.8, dgn-1, par-1, fzr-1, sup-26, W03G11.4, pkn-1, gsk-3, din-1, Y75B8A.6, ajm-1, B0198.3, cnt-2, Y39G10AR.11, fust-1, bris-1, unc-70, T04F8.9, pqn-87, B0353.1, col-99, cdh-9, F07C6.4, crb-1, unc-51,
hecd-1, plx-2, larp-1, hrpr-1, mig-10, unc-60, gogo-1, lin-66, ced-11, cdh-1, let-413, cdc-25.2, gpb-1, ldb-1, scd-1, elks-1, F47G4.4, myrf-2, plx-1, chd-3, igcm-3, tres-1, ebax-1, cam-1, egl-46,
unc-34, spc-1, pat-9, vab-10, hmp-1, ftt-2, mel-11, egl-30, ptp-3, sea-2, sup-37, fln-2, dpy-22, lin-36, ptrn-1, cdh-3, lam-1, unc-44, cdh-5, toe-4, ddr-1, rbc-1, tam-1, nsy-1, jac-1,
gck-4, Y50D7A.8, F26A10.2, ZC513.7, cdh-4, toca-1, unc-84, nhl-2, T09B4.5, lgl-1, ceh-20, sdn-1, lrch-1, set-16, pygo-1, lin-17, D2005.6, pqn-41, lit-1, clec-78, laf-1, K10C3.4, coh-1, frm-7, snrp-200,
sax-3, jmjd-3.1, bed-2, osg-1, unc-53, vab-1, cbp-1, lin-59, pis-1, gei-4, frl-1, unc-33, dnbp-1, ephx-1, ten-1, nab-1, sec-16A.2, F53B3.5, zfh-2, madd-2, tub-2, mtm-10, atx-2, lrp-2, pqn-15,
wnk-1, hlb-1, pop-1, tag-278, lam-2, sor-1, rga-2, ddr-2, zfp-1, dip-2, sma-9, gei-8, C06B8.7, chd-7, afd-1, ain-2, lron-11, let-526, let-711, grdn-1, atf-2, K09F5.6, R09E10.5, F39C12.1, cnk-1,
F52G3.1, nlr-1, hbl-1, ttyh-1, sid-3, tol-1, dex-1, apa-2, pqn-20, mig-38, hsp-3, egl-27, igcm-1, zoo-1, sam-10, let-2, col-76, max-2, syg-1, src-1, syg-2, magi-1, C09F9.4, set-19, shn-1
